microRNA set: 5'-3' DNA/RNA helicase activity (GO:0033678)
Species: Homo sapiens
Database: miEAA, GO Annotations indirect mature

microRNAs (2):
- hsa-miR-192-5p
- hsa-miR-215-5p
